U-698-M
Homo sapiens, Harmonizome dataset GDSC Cell Line Gene Expression Profiles

disease: lymphoma, B cell (Cell Line Ontology, CLO_0009462)

Set type: cell line
Association: gene-cell line associations by differential expression of gene across cell lines
Measurement: gene expression by microarray

High expression (760):
UBN1, MTCH1, HSP90AB1, HSPD1, MCL1, SCAF11, CMTR1, RPL22, CTSS, CCT4, RPL30, HERPUD1, HSPA5, UBC, RPS3, DDX18, RPL10, RPS3A, RPL17, MBD4, ANKRD11, EIF1, RPL13, RPL35A, RPS27,
RPS14, RPLP2, RPL4, RPL5, TMEM39A, USP10, RPL24, HSP90AA1, RPS6, GOLPH3L, RPS18, RACK1, RPL9, RPS4X, DCP1A, CSNK2A2, RPS15A, RPS7, RPL35, GOLGB1, CDK11B, RPS11, COX4I1, RPS12, ATF4,
FAU, MAP1LC3B, B2M, RPS25, RPS2, RPS19, RPLP0, SRRM2, ENSA, RPS13, RPS17, IFNB1, USP36, RPL7, RPS8, UTY, TCF25, RPL39, RPL10A, RPS16, XIAP, EIF4G1, FGD2, EEF2, PIM1,
RPL3, ZBP1, RPL18, RPL11, RPL32, NACA, PDPK1, CYP2R1, GAB1, ATXN2L, RAB1A, AP3D1, ZNF576, DNAJB1, DHX38, KIAA1217, NFKB2, RPS23, CDC42SE1, RPL23, EEF1B2, SNX15, KLHL24, RPL41, OPA3,
RPLP1, RPL6, RPS21, GSK3A, NUDT21, RPL7A, TAF1, HSPH1, WNT3, RPL13A, RPL36AL, GABARAPL2, KARS1, HUWE1, NKTR, RPL27, RPL19, EIF5, HSPA8, AARS1, RPS29, KIAA0894, RPS24, CHRNE, RPL12,
LALBA, RPS10, DNAH3, SPEN, SEC24A, RPL15, GH1, TPT1, KHNYN, U2SURP, RPL14, LUC7L3, ARNT, RPL38, SETDB1, EEF1A1, HNF4A, RPL37, GPR27, THAP11, CLK1, ELOA, SLC6A7, OPHN1, PABPC3,
RPS15, SUPT3H, VCPIP1, PPP4R3A, FTL, SLC39A9, CGGBP1, SEC13, CLCN6, KCNA3, RPL29, PMS2P2, EDEM1, CHRNA6, DNAJA1, MTMR10, PHC3, RPL31, SERP1, DYNC1LI2, CYP4A11, RPS5, PRUNE1, CHRNB2, EHMT1,
CTRL, NPRL2, DNAJC4, KCNJ14, LOC390998, AFF4, ZRSR2P1, ZMYM5, ADAR, UBE2B, ZFAND3, RPL23A, ZBTB33, PABPC1, CRHR2, SOS2, FETUB, OAS2, ISG15, B3GNT2, SCN10A, CD69, TCEA1, NR2C2, RPS20,
HCFC2, EMC8, CAMLG, CERS2, SOCS7, P2RX2, CUL7, BCL2L10, MASP2, FOXO1, IRF7, ALG12, SWAP70, PNLIPRP2, CD83, CEP104, TLR1, FRMD1, XPOT, TAT, KMT5A, BTF3, ZNF91, PRRC2C, PARP6,
SLC25A6, LOC440792, HIVEP2, ADH1A, RPL36, CFAP70, SP100, RBBP6, CHAD, UTP3, ERC1, PYGO1, LPAL2, DTX2P1-UPK3BP1-PMS2P11, KLHL11, TAF1D, BRD2, RFXAP, RNF122, F8A1, GPATCH8, PABPN1, TAF7, VN1R1, LRIG2,
OPRPN, ZBTB43, EFNA5, FBXO40, EIF2B4, CEBPG, KHDC4, UBE2D3, HCLS1, LHX3, ZFY, UVRAG, FOXN2, METTL16, WRN, SIGLEC8, GDF2, SMCHD1, CNR2, TGDS, SLC22A14, NFKBIB, RUBCN, H2AC14, SETD5,
NFKBIA, TMEM11, ZNF263, CLDN15, SCAF4, CPAP, ADAM3A, SLC6A16, MARF1, ATF7, RPL28, CXCR5, DNAI4, GOLT1B, ESR2, NEUROG1, RHBDD3, TERF2IP, EIF5B, GK2, LMTK2, SKIC2, EIF3L, GOLGA2, SLC66A1,
CRBN, DPH2, RECK, PAN2, SSR4, RNF8, TBL1Y, N4BP1, NPM1, ZNF384, P2RY4, SEMG2, CYP17A1, SLC1A6, CRX, ZRSR2, PDCD4, HS6ST1, NAPA, KSR1, NAP1L1, SNIP1, RINT1, SLC25A3, WNT16,
PLEK, IGBP1, LONP1, USP22, SUPV3L1, PKD2L2, POM121, CEP350, RPS9, BMP8A, SLC12A8, SMC6, GTPBP6, GTPBP1, MRPL39, NPY4R, NSUN5P1, CCL25, APOOL, HUS1, SCN4A, YAF2, SCN7A, TAF4B, HTR1B,
FLJ11292, DPYS, BFSP2, FCN2, SEC31A, ATP12A, GTF2E2, CRHR1, TBC1D22B, CSH2, DCAF13, TLR6, IDH3G, OAZ1, THRAP3, ELK4, IL9R, ZXDB, BNIP1, WNK1, OAS1, MKI67, OR2F2, TCL1B, GABRR2,
MON2, TACR1, PCDH9, GRM7, SEL1L, GPR37L1, DNAJC2, TUB, CLEC4A, PIN1P1, USP34, CBX5, HRK, BPTF, IL5RA, NME6, COPB1, ARFGAP3, TAFAZZIN, FTH1, SON, ABCD4, ETV7, INSR, TAS2R3,
NOL7, CLEC1B, AHCTF1, REL, CAMP, NOMO3, DEFA5, TIMM44, GP1BA, GH2, SLC25A31, SART3, GNA13, PPP2R3B, EXOSC1, MMP25, PCDHGB6, RSRC1, FHL5, RHAG, ST13, FUT9, TPMT, SFSWAP, CLEC2D,
ALKBH4, ZNF407, PHACTR1, THG1L, IL2, RNF126P1, ZNF24, SPCS2, RRP12, TIAL1, MLLT10, CWC25, CNTN2, CRYBG2, DUSP2, ZNF253, TBX5, FNBP4, GOLGA3, GHRHR, ALOXE3, SP110, IFI16, IFNA2, PPP1R2,
ZNF646, TAAR5, SLC11A1, IFNA17, SEC61A1, BGLAP, KCNIP2, E4F1, IQCB1, GJB4, KCNK7, STAT2, TATDN2, SMR3B, INPP5J, KCTD7, FBXL14, MRPL20, CNPY3, TACR2, CYP11B2, MDM4, GSDMB, NGB, HNRNPUL2,
HSPA4, WIPI2, GKN1, TCP1, KCND1, NFATC3, ANKMY1, DNAJC10, RNF31, CBX4, ST7L, PNN, ARHGEF26, PLVAP, ROCK1, GEMIN7, PSMA5, DNMT3A, A4GNT, TLR7, ZNF507, GORASP2, RELB, ADAM18, MGAT3,
KLK12, MEF2A, GGTLC2, SLC13A2, NADK, POLR3E, MS4A2, MPC1, HINT1, IFNA4, NPAT, MRPL48, PRM1, IFNA7, ANKRD12, EPB42, PIM2, UTF1, OPRD1, ALX4, DNAJA4, PAOX, GATAD1, IGF2-AS, PRAMEF5,
NFKB1, ATM, IL23A, CDON, FSCN3, PPID, ADAM17, ERO1B, AVP, GRIN1, MMP19, SSTR3, CHRNB3, REG1B, FOXB1, SEC62, AHSA1, CD40, NDOR1, RPS4Y1, CREB3, HESX1, H2AC4, NR1I3, GFRA3,
S100G, NFKBIE, COX7A2L, KIR3DL1, EPO, ZNF747, DTNB, RPS27A, AFDN, DNAJB9, CSH1, KLRD1, ZBTB5, PANK4, ZNF174, PLG, TGM4, SPTA1, MS4A1, TAS2R7, TRIM25, NACA2, EDC4, EIF4A2, NAPG,
CEP57, CYLD, GABARAPL3, IKZF5, ADAM20, ERN1, TFAP4, SAA3P, ASTE1, BBC3, IFNG, GABRB2, CKLF, EIF3H, NCR3, H2BC15, PRDM12, GABRA1, RPL8, KLF6, IFNA1, ZNF749, OR1F2P, HSPE1, VAMP7,
GHRH, PSMA4, LRTOMT, NSUN5P2, IL2RA, PCDHGA9, DDIT3, CIAO2B, EXOSC10, PSMB10, UBA5, CORT, FIP1L1, OR3A3, NPY2R, GOLGA1, FXR1, KPNA4, PEX13, UBXN4, FICD, KAT5, CDH20, ATF5, QTRT2,
ZNF609, PIK3CD, SULT1A3, IGHM, EMCN, SLC1A7, PELI1, TNPO3, NOP53, GPR173, MAGEC3, NSUN5, PTEN, CCNL1, NUBP2, AGXT, ALG9, BRPF1, COL19A1, CLEC16A, MRPL3, MSTO1, MYO15A, AURKC, SSTR5,
FMO2, POU6F2, USP9Y, DNAI2, OSBPL7, DNASE1, SETX, ABI1, BCL2L11, CA5A, LY6G6E, SLC30A4, HSP90B1, DRD4, COMMD1, DELE1, ASXL2, PDE5A, CACYBP, POLR3D, PPIG, PRPF6, KLHL20, SETD1A, CYP2D6,
RANGRF, MBD5, AP1G1, OVOL1, EIF1AY, TAF13, TP73, NFATC4, SGPP1, F9, CD1C, TBC1D15, NAG18, PRPSAP1, AUP1, POLH, ZNF550, MTOR, BTRC, SMARCA4, GSG1, ARSD, NXPE3, EFR3B, FAM76A,
KDM5D, DYM, MAP3K19, YIPF3, POU2F2, PROZ, ALDH5A1, PCDHGC3, SMARCB1, ACTR8, KNL1, CTSW, TXNL4B, CCR9, ZIC4, SLC2A11, MAPKAPK5, ROBO4, ASCC2, MEX3C, EIF2AK3, KLK15, CYP1A2, FOXL1, KCNJ5,
AGER, BAZ2A, GPR25, KLHL28, MSX1, YLPM1, PRDM16, LY6G6C, AP4M1, SFTPB, PIK3CA, PSD, MYF5, ECPAS, PPP1R15A, VBP1, FRS3, SLC37A1, LOC647070, CLEC5A, STK4, RGS16, PPBPP2, RCVRN, LCAT,
CREBBP, USPL1, RNF19A, SLC3A2, WRAP73, EPB41L4A, PRLH, EPOR, GYPB, RAB3IL1

Low expression (276):
FKTN, MTIF2, ATP5PD, IFT81, MEX3D, ZMYM1, COX5B, HEXB, POLR2A, TUBB4B, EIF4G3, FAM13A, HPRT1, GPATCH2, NME1, MECR, PRC1, APAF1, YWHAE, NSF, EIF2AK2, KIF20B, IRAK1BP1, ZMIZ1, TSPYL4,
PAQR4, SORD, TUBA1C, TAX1BP3, PPP1R3D, ROGDI, ABHD14A, TBC1D4, PPP3CB, TUBB3, MAPKBP1, PPA2, CSE1L, IFNAR1, CTNNB1, CAPNS1, SMU1, COX7A2, BPHL, TUBA1B, GMPR2, MRPL57, DMXL2, ORAI3, ARF3,
GLB1, SLC22A5, ZYX, DNAL4, HNRNPK, CA11, AGGF1, CAT, ACLY, RIC8B, PTPN11, CYB5R1, RHOBTB3, POP1, ZNF74, SLC38A6, MSRB2, UQCR11, CPNE3, TRIM44, IVD, BLVRA, DPP3, CYB5R3, GPS1,
ISCA1, ASIC1, HSPA1B, MCAT, HMGN3, PTCD3, EFEMP2, TST, CYFIP1, SDC4, SLC25A11, RTN4, VPS33B, CALM2, YWHAB, PLSCR3, NDST1, CANT1, DCTN3, PSMD14, VPS37B, NDUFC1, MOSPD1, LOC81691, TPI1,
ABHD2, SPTLC1, SPTBN1, RUVBL1, JPT1, THADA, ERCC2, TSPAN14, TCFL5, ALDOA, COX8A, LEPROT, TASP1, ETV6, MGST3, ENDOG, SFXN3, MORF4L1, PKM, DGCR2, ENTPD6, COA3, FAN1, RALB, ZNF280D,
CORO1B, YWHAQ, NDUFA8, SUV39H1, DOLK, CDCA3, ACOT9, EPS8, SMS, DOP1B, ATP13A3, TECPR2, SLC11A2, NDUFA13, DRC4, GSTK1, CDK5, UQCRQ, ITSN1, GET3, UQCRC1, RMI1, DHCR7, H6PD, TMEM115,
KIF23, ATPAF2, ITM2B, OLA1, SYNJ2BP, PACSIN2, RAB3GAP2, MAP4K3, DENND2B, FIS1, ANKRD28, FAM120A, LDHA, MTCH2, MRPL12, SCARB2, CREBL2, SNPH, TEAD3, SMUG1, NDUFS5, ERI2, DYNLL1, AKT1, ETV5,
AURKA, FJX1, BPGM, LANCL1, GSTO1, DDB2, CDIPT, SLC25A24, EXOSC4, ZDHHC24, PPCS, ZSCAN31, INPP5F, ZFP64, TUBB, ASPH, NPEPL1, TSPAN9, CTNNAL1, B4GALT2, ECT2, ROCK2, AGO1, CLIP4, CEP295,
ARMCX3, ADSS2, PGRMC1, SPRY2, RHOB, VHL, TRAK2, TRIM37, JMJD4, NDUFA3, MT1F, SRBD1, TIMM22, COQ8B, RAPGEF2, FANCL, PAM, PXMP2, ADARB1, CTIF, RB1, MNAT1, GSS, SPTAN1, PALB2,
H1-0, GANAB, SLC35D2, MICOS10P1, CPT2, MRTFB, NCK2, DPM2, PFN1, UCKL1, OXCT1, PEBP1, WDR25, CALM1, PEMT, POLQ, PSMD1, SCRN3, LRP12, SPA17, UXS1, EPHX1, MTX1, GOLM1, EPN2,
FIBP, FADD, SCP2, GPRASP1, RELN, NHP2, HERC2, ACVR1B, NFIC, PSRC1, ATF7IP2, VPS13B, POLA1, SIRT6, UBE3C, DOK1, KRR1, MAP3K12, SVIL, TTC19, RFK, UBE2N, PHYH, CASP7, SLC19A2,
SUB1
